Organism: Homo sapiens
Source: Enrichr library BioPlex 2017
Set type: proteins that physically interact with the named protein or belong to its complex
Resource: http://bioplex.hms.harvard.edu/

Genes (23):
- ADAMTS2 (ADAM metallopeptidase with thrombospondin type 1 motif 2)
- ATP2B2 (ATPase plasma membrane Ca2+ transporting 2)
- BIRC2 (baculoviral IAP repeat containing 2)
- BIRC6 (baculoviral IAP repeat containing 6)
- CCDC33 (coiled-coil domain containing 33)
- DICER1 (dicer 1, ribonuclease III)
- DPH6 (diphthamine biosynthesis 6)
- FRAS1 (Fraser extracellular matrix complex subunit 1)
- ITPA (inosine triphosphatase)
- KIAA0232 (KIAA0232)
- LOXL2 (lysyl oxidase like 2)
- MANBA (mannosidase beta)
- MKS1 (MKS transition zone complex subunit 1)
- RAD51B (RAD51 paralog B)
- RAD51C (RAD51 paralog C)
- TARBP2 (TARBP2 subunit of RISC loading complex)
- TFAP4 (transcription factor AP-4)
- TRAF2 (TNF receptor associated factor 2)
- TUBA1A (tubulin alpha 1a)
- TUBA4A (tubulin alpha 4a)
- TUBB1 (tubulin beta 1 class VI)
- TUBB3 (tubulin beta 3 class III)
- XIAP (X-linked inhibitor of apoptosis)

Gene set: ADAMTS4
